# Effector natural killer cell, Retinal pigment epithelium

Organism: Homo sapiens
Source: CellMarker 2.0
Tissue: Retinal pigment epithelium
Condition: normal

Marker genes (3):
- CD2 (CD2 molecule): experiment (PMID 33187533)
- NKG7 (natural killer cell granule protein 7): experiment (PMID 33187533)
- CD8B (CD8 subunit beta): experiment (PMID 33187533)

Papers: Ocular macrophage origin and heterogeneity during steady state and experimental choroidal neovascularization. Journal of neuroinflammation 2020 (PMID 33187533)
